Organism: Homo sapiens
Source: ChEA3 tissue library, muscle
Content: genes co-expressed with the factor in samples of this tissue

Co-expressed genes (300):
RP11-340I6.5, FBP2P1, RP11-10F11.2, PPP1R12BP2, EIF4BP1, ZNF725P, FABP3P2, CH17-262O2.2, DDX6P2, RP11-429P3.2, PGK2, UBA52P7, RP11-252I13.1, TPI1P4, RP11-40G16.1, NPM1P17, PPP1R12BP1, HNRNPA1P20, RPL5P14, TPT1P13, ST13P20, LDHAP1, GYG1P1, HNRNPA1P25, RPL7AP65,
RPSAP1, RP11-613H2.2, EIF3LP1, LDHAP2, RP11-39C10.1, GAPDHP31, RP11-90H3.1, PHKG1P1, GAPDHP59, NBPF17P, PUDPP2, HSPD1P8, EEF1GP2, ST13P19, RP11-54I5.1, GAPDHP27, RP11-219G10.1, AC133644.3, RPL23AP52, YWHAEP1, GAPDHP20, RP4-604A21.1, CHCHD2P6, CTB-47B8.5, MORF4,
NPM1P19, GAPDHP66, GAPDHP21, FEM1AP4, NPM1P18, TPT1P11, FTH1P21, EEF1DP1, RP11-638I2.10, NPM1P12, GAPDHP58, HSPB1P2, RPL23AP6, RP11-413E6.11, RP11-451F14.1, IPO7P2, AC010150.1, RP11-278L15.6, GYG1P3, NPM1P42, RP11-213G2.5, PSMA6P1, RPSAP45, ZNF519P3, TCP1P1,
RPS6P2, EIF4BP2, ESPNP, RPL23AP25, VDAC1P10, CTD-2086L14.1, EIF3LP2, MYL12AP1, RPL7AP26, HNRNPA3P7, DHX9P1, CTB-33G10.1, NPM1P6, HNRNPA1P47, HNRNPA1P62, HNRNPKP2, RP11-466F5.6, RPSAP43, RPL7P8, MAGEB3, RPL7P36, RGPD4, GAPDHP71, RPL7AP66, SERBP1P3,
HSPD1P5, RP11-69M1.3, RPL7P49, RP11-12M9.4, DNAAF6, ADGRF5P1, ATP5F1BP1, PRDX3P2, RP11-534L20.4, NCOR1P1, RP11-603K19.1, BMS1P12, HNRNPA1P68, RP11-1072C15.1, EIF4BP6, ZNF676, VSX1, HNRNPA1P59, ATP5F1AP7, RP11-397E7.1, TNPO1P3, HMGB1P24, AC083873.4, AC011242.5, RP11-677N16.1,
RPL6P2, HMGB1P21, AP004289.1, RP11-553N16.1, EEF1DP5, RP4-738P11.3, RPS7P8, TUBBP10, AC009060.2, ASMT, RPL24P8, NPM1P26, ILDR1, RP11-463O9.1, AC091633.2, RP3-445O10.1, FTH1P20, G6PC1, ST8SIA6, MYL12BP1, RPL9P7, RP11-697N18.1, EEF1A1P3, MORF4L1P1, LDHBP1,
RP11-462L8.2, AC105052.1, RP11-244E17.1, BNIPL, VDAC1P2, RP11-234N17.1, RP1-89D4.1, HNRNPA1P49, SEC14L4, RPS4XP7, RPSAP54, NPM1P33, ST13P15, HMGB1P10, HSPD1P6, RP11-627K11.1, RPL23AP32, AC019109.1, CD300LD, RPL23AP48, ZNF727, TPI1P3, RP11-153M3.1, ARGFXP2, RP11-472I20.5,
RP11-820K3.3, AQP6, CH17-53B9.2, BMS1P21, GAPDHP74, ACTG1P20, CTC-281F24.2, EEF1B2P1, AC096664.1, RPS4XP14, RPL7P52, RPL23AP69, RP11-92K2.2, TBC1D27P, RPSAP14, CTD-3214H19.12, HNRNPA1P36, RPS4XP13, NUCLEOLINP1, RPL23P2, ABCC11, PARP1P1, CTD-3105H18.18, AC027612.3, HSPB9,
ANKRD55, RPL7P26, CTB-52I2.4, HSP90AB7P, BCORP1, RPS4XP1, CAGE1, AC096664.2, AC079834.1, HSP90AB3P, IAPP, TMPRSS11B, PLEKHS1, HNRNPA1P14, RP1-273G13.1, RPL35P1, RPL23AP97, RP11-483G21.3, YBX1P10, NPM1P37, RP11-29H23.5, SLC36A3, RP11-1H15.1, RPL5P4, LINC03042,
TNXA, DMBT1L1, RPL7P11, IRGM, RP11-64K12.1, FTH1P7, RP11-77H9.1, SERBP1P6, HSPA9P1, RPL7AP34, ST13P13, AC010412.1, AC022405.1, INSL3, BTF3P12, TPT1P10, RP4-764D2.1, RP11-404P21.8, MKRN2OS, RP11-133N21.7, C11orf65, CTC-539A10.7, RP11-295P9.2, RP11-52B19.10, EIF4BP5,
RP11-744H18.1, TPT1P5, RP11-280O24.3, RP11-771F20.1, RP11-643G16.4, RP11-346M5.1, HTR3B, HADHAP1, RP11-467H10.1, BNIP3P28, HNRNPLP2, AKR1D1, ATP5PDP4, YWHAEP5, HSPD1P1, HMGB1P14, EEF1A1P30, GAPDHP25, RNF222, ADAMTS7P4, EEF1B2P7, HOATZ, RP11-577H5.1, PRLHR, ATP1B1P1,
GAPDHP65, SPATA31A7, EEF1A1P29, RPL35P2, RP11-516A11.1, UQCRBP1, RP11-927P21.5, EEF1A1P25, TPM4P1, HNRNPA1P16, RPS9P1, RPL24P4, HNRNPA1P50, RPS4XP6, RPS7P3, SNTG2, EEF1A1P16, ATP6V1G2-DDX39B, GAPDHP40, ZNF257, ALDOAP1, TPM3P6, RPL5P23, AC105339.1, RPL21P135

Transcription factor: ZNF728 (zinc finger protein 728)
